# response to hydrogen peroxide

Organism: Caenorhabditis elegans
Source: Gene Ontology annotations
Aspect: biological process
Evidence codes: IBA biological aspect of ancestor; IEA electronic annotation; IGI genetic interaction; IMP mutant phenotype

Any process that results in a change in state or activity of a cell or an organism (in terms of movement, secretion, enzyme production, gene expression, etc.) as a result of a hydrogen peroxide (H2O2) stimulus.

Genes annotated directly (12):
- prdx-2 (Peroxiredoxin prdx-2): involved in, IMP PMID:19064914
- egl-4 (cGMP-dependent protein kinase;cGMP-dependent protein kinase egl-4): involved in, IMP PMID:24015261
- pde-1 (Phosphodiesterase;putative 3',5'-cyclic phosphodiesterase pde-1): involved in, IGI with pde-2, pde-5, pde-3 (causally upstream of determination of adult lifespan; causally upstream of negative regulation of receptor guanylyl cyclase signaling pathway) PMID:24015261
- ctl-3 (Catalase): involved in, IBA
- pde-3 (Phosphodiesterase;putative 3',5'-cyclic phosphodiesterase pde-3): involved in, IGI with pde-1, pde-2, pde-5 (causally upstream of determination of adult lifespan; causally upstream of negative regulation of receptor guanylyl cyclase signaling pathway) PMID:24015261
- pde-5 (putative 3',5'-cyclic phosphodiesterase pde-5): involved in, IGI with pde-1, pde-2, pde-3 (causally upstream of determination of adult lifespan; causally upstream of negative regulation of receptor guanylyl cyclase signaling pathway) PMID:24015261; IEA
- gst-10 (Glutathione S-transferase P 10;glutathione transferase): involved in, IMP PMID:16164425
- ctl-1 (Catalase-2): involved in, IBA
- pde-2 (putative 3',5'-cyclic phosphodiesterase pde-2): involved in, IGI with pde-1, pde-5, pde-3 (causally upstream of determination of adult lifespan; causally upstream of negative regulation of receptor guanylyl cyclase signaling pathway) PMID:24015261; IEA
- daf-11 (Receptor-type guanylate cyclase daf-11;guanylate cyclase): involved in, IMP PMID:24015261
- frh-1 (Frataxin, mitochondrial): involved in, IMP PMID:15771615
- ctl-2 (Peroxisomal catalase 1): involved in, IBA

Further genes annotated to more specific terms (2):
nth-1, F02E9.5

Identifier: GO:0042542
Parent terms: is a response to reactive oxygen species
Child terms with annotated genes: cellular response to hydrogen peroxide (3)
